Organism: Homo sapiens
Source: Enrichr library Jensen COMPARTMENTS
Set type: proteins located in a subcellular compartment
Resource: http://compartments.jensenlab.org/

Genes (103):
CEP41 BBS4 DCTN1 NEURL4 NUBP1 CNTROB TSSK2 STARD9 CAPG HTT CEP135 CEP295 ROCK1 CCSAP KIF3A CEP63 CEP170 KIAA0586 CCDC78 WDR62 DZIP1 PARP3 CEP290 NEDD1 CEP19
NUBP2 SDCCAG8 ODAD3 ODF2 HERC2 HSPA6 POC1A DYNC2I2 LRRCC1 CEP83 CEP164 CROCC NIN KIF24 CETN1 AGBL4 AGBL2 SFI1 PLK2 HSPA1A OFD1 SAXO6 CEP104 CCHCR1 CETN3
PCNT IQCB1 IFT20 POC5 SAXO1 SPICE1 CCDC146 BIRC5 TTBK2 CEP162 CPAP MPHOSPH9 RAB8A FTCD WRAP73 RAN AURKA CNTLN C2CD3 DEUP1 SCLT1 CEP55 TUBGCP3 CEP76 CEP120
SIRT2 CCNF TSKS CEP192 MKS1 STIL WASH6P CFAP20 TUBD1 CCP110 PLK4 HAP1 IFT88 CEP128 CCDC92 CETN2 TUBG1 PCM1 AHI1 RP2 CEP152 SASS6 FBF1 POC1B CEP89
TOPORS PLA2G3 IFT52

Set: Centriole
